Organism: Bos taurus
Source: Gene Ontology annotations
Aspect: biological process
Evidence codes: IEA electronic annotation

Genes annotated directly (2):
- CD40 (CD40 molecule): involved in, IEA
- PARP14 (poly(ADP-ribose) polymerase family member 14): involved in, IEA

GO term: positive regulation of interleukin-4-mediated signaling pathway
Any process that activates or increases the frequency, rate or extent of interleukin-4-mediated signaling pathway.
Identifier: GO:1902216
Synonyms: positive regulation of IL-4-mediated signaling pathway; positive regulation of interleukin-4-mediated signalling pathway; up regulation of IL-4-mediated signaling pathway; up regulation of interleukin-4-mediated signaling pathway; up regulation of interleukin-4-mediated signalling pathway; up-regulation of IL-4-mediated signaling pathway
Parent terms: is a positive regulation of cytokine-mediated signaling pathway; is a regulation of interleukin-4-mediated signaling pathway
Regulates: positively regulates interleukin-4-mediated signaling pathway
